Organism: Bos taurus
Source: Gene Ontology annotations
Aspect: biological process
Evidence codes: IBA biological aspect of ancestor

Genes annotated directly (1):
- ICOS (inducible T cell costimulator): involved in, IBA

Further genes annotated to more specific terms (1):
AIRE

GO term: T cell tolerance induction
A process involving any mechanism for tolerance induction in T cells.
Identifier: GO:0002517
Synonyms: T lymphocyte tolerance induction; T-cell tolerance induction; T-lymphocyte tolerance induction
Parent terms: is a tolerance induction
Child terms with annotated genes: peripheral T cell tolerance induction (1)
